# P-TEFb complex binding

Organism: Danio rerio
Source: Gene Ontology annotations
Aspect: molecular function
Evidence codes: IBA biological aspect of ancestor

Binding to a P-TEFb complex.

Genes annotated directly (1):
- jmjd6 (jumonji domain containing 6, arginine demethylase and lysine hydroxylase): enables, IBA

Identifier: GO:0106140
Parent terms: is a protein-containing complex binding
